# progressive familial intrahepatic cholestasis

Organism: Homo sapiens
Source: DISEASES (Jensen lab), knowledge channel; confidence from 1 to 5

An intrahepatic cholestasis characterized by early onset of chronic unremitting cholestasis of hepatocellular origin that progresses to hepatic fibrosis, cirrhosis, and end-stage liver disease before adulthood.

Genes annotated directly (3):
- ABCB11 (ATP binding cassette subfamily B member 11): confidence 5, MedlinePlus
- ABCB4 (ATP binding cassette subfamily B member 4): confidence 5, MedlinePlus
- ATP8B1 (ATPase phospholipid transporting 8B1): confidence 5, MedlinePlus

Identifier: DOID:0070221
Synonyms: PFIC
Parent terms: is a intrahepatic cholestasis; is a genetic disease
